CERKL
Homo sapiens, miEAA, miRTarBase mature

microRNAs (13):
hsa-miR-129-1-3p, hsa-miR-129-2-3p, hsa-miR-4635, hsa-miR-4709-3p, hsa-miR-4699-5p, hsa-miR-4780, hsa-miR-3671, hsa-miR-3646, hsa-miR-4433a-3p, hsa-miR-676-5p, hsa-miR-203a-3p, hsa-miR-607, hsa-miR-4762-5p
